Disease: autosomal recessive congenital ichthyosis 9
Species: Homo sapiens
Database: Alliance of Genome Resources disease annotations
Description: An autosomal recessive congenital ichthyosis characterized by fine erythrodermic scales, palmoplantar hyperlinearity, thick orthohyperkeratosis, hypergranulosis, moderate acanthosis and mild alopecia that has material basis in homozygous mutation in the CERS3 gene on chromosome 15q26.
Identifier: DOID:0060718
Synonyms: ARCI9
Parent terms: is a autosomal recessive congenital ichthyosis
Evidence codes: IAGP association of genotype and phenotype

Associated genes (1):
- CERS3 (ceramide synthase 3): implicated, IAGP
